Organism: Homo sapiens
Source: GeneSigDB
Tissue: Lung
Study organism: Human
Platform: Agilent_HumanGenome
Source paper: PMID 19118056, SuppTable51

Genes (52):
- CD53 (CD53 molecule)
- CTSF (cathepsin F)
- OBSL1 (obscurin like cytoskeletal adaptor 1)
- AOAH (acyloxyacyl hydrolase)
- RASL11B (RAS like family 11 member B)
- ADAMTSL2 (ADAMTS like 2)
- PURB (purine rich element binding protein B)
- TCEA2 (transcription elongation factor A2)
- CD38 (CD38 molecule)
- TMEM74B (transmembrane protein 74B)
- CLEC4E (C-type lectin domain family 4 member E)
- PLEK (pleckstrin)
- HMGCL (3-hydroxy-3-methylglutaryl-CoA lyase)
- WFDC10B (WAP four-disulfide core domain 10B)
- CD48 (CD48 molecule)
- GSTT2 (glutathione S-transferase theta 2 (gene/pseudogene))
- GNPTAB (N-acetylglucosamine-1-phosphate transferase subunits alpha and beta)
- IFI6 (interferon alpha inducible protein 6)
- SNHG15 (small nucleolar RNA host gene 15)
- C1QTNF3 (C1q and TNF related 3)
- ADRA2C (adrenoceptor alpha 2C)
- TPD52 (tumor protein D52)
- PLA2G7 (phospholipase A2 group VII)
- IGLV6-57 (immunoglobulin lambda variable 6-57)
- PABPC1 (poly(A) binding protein cytoplasmic 1)
- GPSM1 (G protein signaling modulator 1)
- IGKC (immunoglobulin kappa constant)
- SLC4A3 (solute carrier family 4 member 3)
- IL11RA (interleukin 11 receptor subunit alpha)
- KCNE3 (potassium voltage-gated channel subfamily E regulatory subunit 3)
- SHROOM1 (shroom family member 1)
- CEACAM5 (CEA cell adhesion molecule 5)
- EXT2 (exostosin glycosyltransferase 2)
- PRDM13 (PR/SET domain 13)
- MUC4 (mucin 4, cell surface associated)
- TAGAP (T cell activation RhoGTPase activating protein)
- CNIH3 (cornichon family AMPA receptor auxiliary protein 3)
- RHOH (ras homolog family member H)
- ACOT8 (acyl-CoA thioesterase 8)
- NQO2 (N-ribosyldihydronicotinamide:quinone dehydrogenase 2)
- ASAH1 (N-acylsphingosine amidohydrolase 1)
- USP51 (ubiquitin specific peptidase 51)
- PWWP3B (PWWP domain containing 3B)
- PRKN (parkin RBR E3 ubiquitin protein ligase)
- GIMAP7 (GTPase, IMAP family member 7)
- TRO (trophinin)
- TRIM45 (tripartite motif containing 45)
- EAF2 (ELL associated factor 2)
- PSMA6 (proteasome 20S subunit alpha 6)
- TMSB4X (thymosin beta 4 X-linked)
- IGHA1 (immunoglobulin heavy constant alpha 1)
- FKBP9 (FKBP prolyl isomerase 9)

Signature: Lung_Roepman09_72genes
Supplementary Data 5 NSCLC survival associated genes. The set of 72 prognostic classifier genes is ranked according to the gene expression association with recurrence-free survival.
